Organism: Saccharomyces cerevisiae S288C
Source: Gene Ontology annotations
Aspect: molecular function
Evidence codes: IPI physical interaction

Genes annotated directly (4):
- HOF1 (formin-binding protein HOF1): enables, IPI with MYO1 (has input MYO1) PMID:23468521
- IQG1 (Iqg1p): enables, IPI with MYO1 (has input MYO1) PMID:11082046
- MLC2 (Mlc2p): enables, IPI with MYO1 (has input MYO1) PMID:15210731
- MLC1 (Mlc1p): enables, IPI with MYO1 (has input MYO1) PMID:11082046; IPI with MYO1 (has input MYO1) PMID:15210731

Further genes annotated to more specific terms (1):
BNI5

GO term: myosin II heavy chain binding
Binding to a heavy chain of a myosin II complex.
Identifier: GO:0032038
Parent terms: is a myosin heavy chain binding; is a myosin II binding
Child terms with annotated genes: myosin II tail binding (1)
